Organism: Mus musculus
Source: Rat Genome Database disease ontology annotations
Evidence codes: IAGP association of genotype and phenotype; ISO sequence orthology

Genes annotated directly (1):
- Amer1 (APC membrane recruitment 1): IAGP from MouseDO; ISO from OMIM; ISO from CTD PMID:19079258; 1 more

Disease: osteopathia striata with cranial sclerosis
An osteosclerosis characterized by longitudinal striations of the metaphyses of the long bones, sclerosis of the craniofacial bones, macrocephaly, cleft palate and hearing loss in females and fetal or neonatal lethality in males that has material basis in mutation in the AMER1 gene on chromosome Xq11.
Identifier: DOID:0060886
Synonyms: AMER1-RELATED CONDITION; AMER1-RELATED DISORDERS; hyperostosis generalisata with striations; OSCS; osteopathia striata cranial sclerosis; Robinow-Unger syndrome
Parent terms: is a osteosclerosis
